# Cardiomyopathy

Organism: Rattus norvegicus
Source: miEAA, MNDR precursor

microRNAs (2):
rno-mir-133a rno-mir-320
